Set: stx11
Organism: Homo sapiens
Source: Harmonizome dataset GeneRIF Biological Term Annotations
Set type: biological term
Association: gene-biological term associations from literature-supported statements describing functions of genes
Measurement: association by literature curation
syntaxin 11. This gene encodes a member of the syntaxin family. Syntaxins have been implicated in the targeting and fusion of intracellular transport vesicles. This family member may regulate protein transport among late endosomes and the trans-Golgi network. Mutations in this gene have been associated with familial hemophagocytic lymphohistiocytosis. [provided by RefSeq, Jul 2008] (NCBI Entrez Gene Database, 8676)

Genes (5):
- PRF1 (perforin 1)
- RAB27A (RAB27A, member RAS oncogene family)
- STX11 (syntaxin 11)
- STXBP2 (syntaxin binding protein 2)
- UNC13D (unc-13 homolog D)
